Organism: Danio rerio
Source: FishEnrichr library Phenotype GeneRIF Predicted zscore
Set type: genes predicted for the term from their co-expression with genes already linked to it

Genes (77):
vwa2, rpl5a, col12a1b, lama5, gadd45aa, klf6a, and1, timp2a, dlx3b, lum, tnfb, tp63, fn1a, twist3, il1b, igf2b, mdka, ccl25b, mmp14a, met, cfl1l, aqp3a, krt8, itga6b, fgfrl1a,
notch2, col1a1b, wls, ifitm1, aldh1a2, itgb3a, col1a1a, f10, optn, itgb1a, itgav, gpr84, urp1, fn1b, tnfrsf1a, ctsk, cnn2, creb3l2, prdm1a, anxa4, bmp2a, anxa3a, cldnb, rnf213a, sdc2,
rgs2, fzd2, piezo1, cd2ap, sdc4, cxcl8b.1, sparc, gpr132b, pdgfrb, il6st, col18a1a, ehd1b, tnfa, tgfb1a, csf3a, jupa, thbs4b, pmaip1, rbp4, acvrl1, angptl2b, il6, cxcl18b, cav1, plod1a,
ptgs2a, mmp14b

Set: chemokine production
